# VA4

Organism: Caenorhabditis elegans
Source: WormBase anatomy annotations

Ventral cord motor neuron, innervates ventral body muscles

Genes expressed here (18):
- ace-2 (Carboxylic ester hydrolase): WBPaper00049020
- acr-2 (Acetylcholine receptor subunit beta-type acr-2): WBPaper00060815 | enriched, WBPaper00061651; WBPaper00065841
- bnc-1 (Basonuclin zinc finger protein homolog): WBPaper00051453 | enriched, WBPaper00061651; WBPaper00065841
- ceh-13 (Homeobox protein ceh-13): WBPaper00060123 | enriched, WBPaper00065841
- cfi-1 (AT-rich interactive domain-containing protein cfi-1): WBPaper00051453
- cho-1 (High-affinity choline transporter 1): WBPaper00049020 | enriched, WBPaper00061651; WBPaper00065841
- dbl-1 (Protein dbl-1): WBPaper00003401 | enriched, WBPaper00065841; WBPaper00066550
- del-1 (Amiloride-sensitive sodium channel subunit alpha;Degenerin del-1): WBPaper00051453 | enriched, WBPaper00065841
- exc-7 (RRM domain-containing protein): WBPaper00003609; WBPaper00058767 | enriched, WBPaper00061651
- lin-39 (Homeobox protein lin-39): WBPaper00059042; WBPaper00060123; WBPaper00062521 | enriched, WBPaper00065841; WBPaper00066550
- lin-41 (Protein lin-41): WBPaper00061922
- mab-5 (Homeobox protein mab-5): WBPaper00060123 | enriched, WBPaper00065841
- pag-3 (Zinc finger protein GFI1 homolog pag-3): WBPaper00002800; WBPaper00005229
- unc-17 (Vesicular acetylcholine transporter unc-17): WBPaper00049020 | enriched, WBPaper00065841
- unc-3 (Transcription factor unc-3): WBPaper00059042 | enriched, WBPaper00065841
- unc-4 (Homeobox protein unc-4): WBPaper00060123 | enriched, WBPaper00061651; WBPaper00065841
- unc-6 (Netrin unc-6): WBPaper00002378 | enriched, WBPaper00065841; WBPaper00066550
- unc-62 (Homeobox protein unc-62): WBPaper00060123 | enriched, WBPaper00061651; WBPaper00065841

Genes expressed here: WBPaper00060123 (17):
ceh-100 ceh-18 ceh-20 ceh-21 ceh-30 ceh-38 ceh-39 ceh-41 ceh-44 ceh-48 ceh-58 ceh-74 ceh-82 ceh-88 ceh-89 nsy-7 zfh-2

Genes expressed here: enriched, WBPaper00061651; WBPaper00065841 (32):
cle-1, F08D12.12, F47D12.3, gem-4, glb-22, hex-1, hsp-70, K07C11.7, K09E4.4, K09F6.10, lgc-36, nanp-1, nlp-13, nlp-21, nlp-71, nlp-9, nssp-12, nssp-78, oig-5, T28D6.5, tsp-7, ttr-52, twk-30, twk-40, twk-43,
twk-48, twk-49, unc-41, VM106R.1, Y119C1B.3, Y53F4B.51, ZC155.2

Genes expressed here: enriched, WBPaper00061651 (36):
unc-80, tent-5, ftt-2, cpx-1, his-24, aldo-1, frm-1, kin-1, C30E1.9, mec-12, oaz-1, mfsd-6, his-72, Y43F8B.2, T10B5.4, K09F6.13, pck-1, xbp-1, rab-3, W05H12.1, F38B6.2, enol-1, F32B4.5, gpd-2, soem-1,
vps-25, tpan-1, Y55B1BR.6, gpr-158, snt-1, unc-115, unc-69, C08G9.1, eat-6, ric-4, tos-1

Genes expressed here: enriched, WBPaper00061651; WBPaper00065841; WBPaper00066550 (16):
C01C4.3, C13A2.12, sfrp-1, F08G5.3, F52A8.3, ZK622.5, gar-2, nlp-15, F22B5.4, blos-2, nlp-58, T19C3.3, pqn-52, zyx-1, lgc-31, madd-4

Genes expressed here: enriched, WBPaper00061651; WBPaper00066550 (8):
- tba-2 (Tubulin alpha-2 chain)
- F43C9.2 (Calmodulin;EF-hand domain-containing protein)
- lin-15A (Protein lin-15A)
- F38B6.17 (ncRNA)
- hsp-16.11 (Heat shock protein Hsp-16.1/Hsp-16.11)
- lin-15B (Protein lin-15B)
- W02C12.2 (CX3C2 protein;Proteolipid protein 2)
- unc-54 (Myosin-4)

Genes expressed here: enriched, WBPaper00065841 (165):
acc-4 acly-1 acox-1.5 acr-14 acr-19 acr-24 acs-2 acs-20 acs-24 agr-1 arrd-26 arrd-6 asic-1 asp-9 bar-1 C15F1.2 C18B2.2 C24H12.2 C26D10.6 C26G2.2 C45G9.15 C45G9.8 C54G7.1 cdh-1 ceh-12
cest-19 cha-1 ckr-1 ckr-2 col-130 cpd-2 cpg-7 cut-3 cutl-19 cutl-23 cyts-1 dmsr-2 dop-3 dop-5 F02A9.1 F08F3.1 F08G5.19 F10C2.3 F11C1.4 F14B4.1 F16C3.1 F21D12.3 F21D5.9 F22F1.2 F23C8.13
F29B9.12 F33D11.16 F43G6.4 F46A8.11 F53F8.6 F54E4.4 F55C5.6 F59A6.2 F59A7.14 fbxb-67 fbxb-69 flp-11 flp-16 flp-18 frpr-19 frpr-5 gab-1 glb-18 glb-30 glb-7 gnrr-1 gopc-1 gpdh-1 gtnt-3 H14E04.2
H43I07.4 hecw-1 hhat-1 hlh-32 hot-2 hot-6 hot-8 hpo-30 iglr-1 K01A11.1 K01A11.8 K03H6.5 K08D9.4 K09F6.15 K09F6.6 lgc-35 lgc-37 lgc-38 lgc-4 lin-2 linc-136 lron-5 M03E7.1 mctp-1 mec-1
mec-9 mgl-3 mihp-1 mom-5 ndnf-1 nep-21 nlp-14 nlp-59 npr-37 npr-43 npr-5 nssp-11 nssp-20 nssp-21 pkg-2 pry-1 R07D5.2 R10E11.5 rabr-4 rfl-1 rgs-4 rhgf-1 rrc-1 rsa-2 selt-1.2
smd-1 sto-6 syg-2 T05C1.2 T08G5.13 T10C6.16 T23G4.2 T25B9.3 tag-89 talp-3 tmc-1 trp-1 twk-13 twk-2 twk-29 twk-35 twk-39 twk-46 ugt-65 unc-49 unc-52 unc-75 unc-77 vab-23 vab-7
Y105E8A.1 Y18H1A.18 Y32F6A.4 Y37F4.1 Y46D2A.1 Y46D2A.6 Y53F4B.12 Y73E7A.3 Y76B12C.9 Y92H12BL.4 zag-1 ZK1067.4 ZK54.3 ZK673.11 ztf-26

Genes expressed here: enriched, WBPaper00065841; WBPaper00066550 (25):
K09F6.9, tag-180, C44H4.6, marc-5, tlp-1, zig-8, linc-35, sod-4, lact-5, B0563.18, C47E8.3, twk-7, jnk-1, ncam-1, gnrr-4, flp-32, T10C6.7, ccb-2, mig-1, Y72A10A.1, T13H5.1, vnut-1, flp-9, kvs-1, trhr-1

Genes expressed here: enriched, WBPaper00066550 (48):
- T07F12.4 (Protein kinase domain-containing protein)
- vab-8 (Kinesin-like protein vab-8)
- T27E4.1 (C2 domain-containing protein)
- rfip-1 (FIP-RBD domain-containing protein)
- R53.5 (Peroxiredoxin-like 2A)
- rps-7 (Small ribosomal subunit protein eS7)
- rpl-17 (Large ribosomal subunit protein uL22)
- hsp-16.41 (Heat shock protein Hsp-16.41)
- C06G3.3 (uncharacterized protein)
- DH11.5 (C2 domain-containing protein)
- F57B1.5 (MARVEL domain-containing protein)
- rps-5 (Small ribosomal subunit protein uS7)
- hsp-16.48 (Heat shock protein Hsp-16.48/Hsp-16.49)
- sulp-2 (STAS domain-containing protein)
- kpc-1 (Furin-like protease kpc-1)
- M03F8.6 (Neur_chan_LBD domain-containing protein)
- ZK829.7 (Enoyl reductase (ER) domain-containing protein)
- dmsr-5 (G-protein coupled receptors family 1 profile domain-containing protein)
- K02A2.5 (uncharacterized protein)
- ben-1 (Tubulin beta chain)
- nssp-19 (Neuropeptide-Like Protein)
- unc-43 (Calcium/calmodulin-dependent protein kinase II association-domain domain-containing protein;Calcium/calmodulin-dependent protein kinase type II)
- rpl-26 (Large ribosomal subunit protein uL24)
- F36G3.2 (GNAT family N-acetyltransferase)
- nte-1 (Patatin-like phospholipase domain-containing protein ZK370.4)
- cpna-5 (Copine family protein 5)
- hsp-16.2 (Heat shock protein hsp-16.2;SHSP domain-containing protein)
- feh-1 (Amyloid beta A4 precursor protein-binding family B member 2-like;Protein Fe65 homolog)
- hum-1 (Unconventional myosin-Ie)
- C05C12.6 (uncharacterized protein)
- ZK1320.13 (Purkinje cell protein 4-like protein 1)
- rmh-1 (RecQ-mediated genome instability protein 1 homolog)
- snt-5 (C2 domain-containing protein)
- far-1 (Fatty-acid and retinol-binding protein 1)
- tes-1 (uncharacterized protein)
- C04E6.7 (HAD family phosphatase)
- C09G1.4 (uncharacterized protein)
- F46A8.13 (ncRNA)
- C15H9.9 (Protein sleepless)
- apl-1 (Amyloid-beta-like protein)
- rpl-15 (Large ribosomal subunit protein eL15)
- sto-5 (Band 7 domain-containing protein)
- F36H9.7 (UPAR/Ly6 domain-containing protein)
- T19C4.5 (GLOBIN domain-containing protein)
- lron-10 (eLRR (extracellular Leucine-Rich Repeat) ONly)
- pdhk-2 (putative)
- ccep-135 (uncharacterized protein)
- rplp-0 (Large ribosomal subunit protein uL10)

Identifier: WBbt:0004866
Parent terms: is a ventral cord neuron; is a VA neuron
